Multicystic kidney dysplasia
Homo sapiens, Human Phenotype Ontology gene annotations

Multicystic dysplasia of the kidney is characterized by multiple cysts of varying size in the kidney and the absence of a normal pelvicaliceal system. The condition is associated with ureteral or ureteropelvic atresia, and the affected kidney is nonfunctional.

Identifier: HP:0000003
Synonyms: Multicystic dysplastic kidney; Multicystic kidneys; Multicystic renal dysplasia
Parent terms: is a Renal cyst

Genes with this phenotype in their diseases (103):
- ACTG2 (actin gamma 2, smooth muscle): Megacystis-microcolon-intestinal hypoperistalsis syndrome (ORPHA:2241, frequent)
- AMER1 (APC membrane recruitment protein 1): osteopathia striata with cranial sclerosis (OMIM:300373, very rare)
- ARL3 (ARF like GTPase 3): Joubert syndrome 35 (OMIM:618161, 1/4)
- ARL6IP6 (ARF like GTPase 6 interacting protein 6): Cutis marmorata telangiectatica congenita (ORPHA:1556, occasional)
- B3GLCT (beta 3-glucosyltransferase): Peters plus syndrome (ORPHA:709, occasional)
- B4GAT1 (beta-1,4-glucuronyltransferase 1): muscular dystrophy-dystroglycanopathy (congenital with brain and eye anomalies), type A13 (OMIM:615287, 1/4)
- B9D1 (B9 domain containing 1): Meckel syndrome, type 9 (OMIM:614209, 1/1); Meckel syndrome (ORPHA:564, very frequent)
- B9D2 (B9 domain containing 2): Meckel syndrome (ORPHA:564, very frequent)
- BBS2 (Bardet-Biedl syndrome 2): Bardet-Biedl syndrome 2 (OMIM:615981, 1/4)
- BCL11A (BCL11 transcription factor A): 2p15p16.1 microdeletion syndrome (ORPHA:261349, occasional)
- BRD4 (bromodomain containing 4): Cornelia de Lange syndrome (ORPHA:199, frequent)
- BUB1 (BUB1 mitotic checkpoint serine/threonine kinase): Mosaic variegated aneuploidy syndrome (ORPHA:1052, occasional)
- BUB1B (BUB1 mitotic checkpoint serine/threonine kinase B): mosaic variegated aneuploidy syndrome 1 (OMIM:257300, 1/10); Mosaic variegated aneuploidy syndrome (ORPHA:1052, occasional)
- BUB3 (BUB3 mitotic checkpoint protein): Mosaic variegated aneuploidy syndrome (ORPHA:1052, occasional)
- CC2D2A (coiled-coil and C2 domain containing 2A): Meckel syndrome (ORPHA:564, very frequent); Joubert syndrome with hepatic defect (ORPHA:1454, occasional)
- CD96 (CD96 molecule): C syndrome (ORPHA:1308, occasional)
- CEP290 (centrosomal protein 290): Meckel syndrome (ORPHA:564, very frequent)
- CEP57 (centrosomal protein 57): Mosaic variegated aneuploidy syndrome (ORPHA:1052, occasional)
- CHRM3 (cholinergic receptor muscarinic 3): Prune belly syndrome (ORPHA:2970, frequent)
- CSPP1 (centrosome and spindle pole associated protein 1): Meckel syndrome (ORPHA:564, very frequent)
- DHCR7 (7-dehydrocholesterol reductase): Smith-Lemli-Opitz syndrome (ORPHA:818, occasional)
- DLG5 (discs large MAGUK scaffold protein 5): Yuksel-Vogel-Bauer syndrome (OMIM:620703, 1/2)
- EYA1 (EYA transcriptional coactivator and phosphatase 1): BOR syndrome (ORPHA:107, occasional)
- FIBP (FGF1 intracellular binding protein): Tall stature-intellectual disability-renal anomalies syndrome (ORPHA:500095, occasional)
- FLI1 (Fli-1 proto-oncogene, ETS transcription factor): Jacobsen syndrome (ORPHA:2308, occasional)
- GNA11 (G protein subunit alpha 11): Cutis marmorata telangiectatica congenita (ORPHA:1556, occasional)
- GPC3 (glypican 3): Simpson-Golabi-Behmel syndrome (ORPHA:373, very frequent)
- GPC4 (glypican 4): Simpson-Golabi-Behmel syndrome (ORPHA:373, very frequent)
- GREB1L (GREB1 like retinoic acid receptor coactivator): renal hypodysplasia/aplasia 3 (OMIM:617805)
- HDAC4 (histone deacetylase 4): 2q37 microdeletion syndrome (ORPHA:1001, occasional)
- HDAC8 (histone deacetylase 8): Cornelia de Lange syndrome (ORPHA:199, frequent)
- HNF1B (HNF1 homeobox B): 17q12 microdeletion syndrome (ORPHA:261265, very frequent); HNF1B-related autosomal dominant tubulointerstitial kidney disease (ORPHA:93111, very frequent)
- HOXD13 (homeobox D13): VACTERL/VATER association (ORPHA:887, occasional)
- IFT140 (intraflagellar transport 140): polycystic kidney disease 9 (OMIM:621164, 9/11)
- INPP5E (inositol polyphosphate-5-phosphatase E): Joubert syndrome with hepatic defect (ORPHA:1454, occasional)
- KAT6B (lysine acetyltransferase 6B): Genitopatellar syndrome (ORPHA:85201, very frequent); genitopatellar syndrome (OMIM:606170, 6/19)
- KDM6A (lysine demethylase 6A): Kabuki syndrome 1 (OMIM:147920, 1/14)
- KMT2D (lysine methyltransferase 2D): Kabuki syndrome 1 (OMIM:147920, 1/14)
- LAMA3 (laminin subunit alpha 3): Severe generalized junctional epidermolysis bullosa (ORPHA:79404, occasional)
- LAMB3 (laminin subunit beta 3): Severe generalized junctional epidermolysis bullosa (ORPHA:79404, occasional)
- LAMC2 (laminin subunit gamma 2): Severe generalized junctional epidermolysis bullosa (ORPHA:79404, occasional)
- LHX1 (LIM homeobox 1): 17q12 microdeletion syndrome (ORPHA:261265, very frequent)
- LIG1 (DNA ligase 1): immunodeficiency 96 (OMIM:619774, 2/5)
- LMOD1 (leiomodin 1): Megacystis-microcolon-intestinal hypoperistalsis syndrome (ORPHA:2241, frequent)
- MAU2 (MAU2 sister chromatid cohesion factor): Cornelia de Lange syndrome (ORPHA:199, frequent)
- MBTPS2 (membrane bound transcription factor peptidase, site 2): IFAP syndrome 1, with or without BRESHECK syndrome (OMIM:308205)
- MCTP2 (multiple C2 and transmembrane domain containing 2): Distal deletion 15q syndrome (ORPHA:1596, occasional)
- MKKS (MKKS centrosomal shuttling protein): McKusick-Kaufman syndrome (ORPHA:2473, occasional)
- MKS1 (MKS transition zone complex subunit 1): Meckel syndrome (ORPHA:564, very frequent)
- MYH11 (myosin heavy chain 11): Megacystis-microcolon-intestinal hypoperistalsis syndrome (ORPHA:2241, frequent)
- MYLK (myosin light chain kinase): Megacystis-microcolon-intestinal hypoperistalsis syndrome (ORPHA:2241, frequent)
- NIPBL (NIPBL cohesin loading factor): Cornelia de Lange syndrome (ORPHA:199, frequent)
- NPHP3 (nephrocystin 3): Meckel syndrome 7 (OMIM:267010, 6/7); NPHP3-related Meckel-like syndrome (ORPHA:3032, very frequent)
- NRIP1 (nuclear receptor interacting protein 1): congenital anomalies of kidney and urinary tract 3 (OMIM:618270, 1/7)
- NXN (nucleoredoxin): Autosomal recessive Robinow syndrome (ORPHA:1507, occasional)
- OFD1 (OFD1 centriole and centriolar satellite protein): Orofaciodigital syndrome type 1 (ORPHA:2750, occasional)
- PAX2 (paired box 2): Renal coloboma syndrome (ORPHA:1475, frequent); renal coloboma syndrome (OMIM:120330)
- PEX1 (peroxisomal biogenesis factor 1): Zellweger syndrome (ORPHA:912, frequent)
- PEX10 (peroxisomal biogenesis factor 10): Zellweger syndrome (ORPHA:912, frequent)
- PEX11B (peroxisomal biogenesis factor 11 beta): Zellweger syndrome (ORPHA:912, frequent)
- PEX12 (peroxisomal biogenesis factor 12): Zellweger syndrome (ORPHA:912, frequent)
- PEX13 (peroxisomal biogenesis factor 13): Zellweger syndrome (ORPHA:912, frequent)
- PEX14 (peroxisomal biogenesis factor 14): Zellweger syndrome (ORPHA:912, frequent)
- PEX16 (peroxisomal biogenesis factor 16): Zellweger syndrome (ORPHA:912, frequent)
- PEX19 (peroxisomal biogenesis factor 19): Zellweger syndrome (ORPHA:912, frequent)
- PEX2 (peroxisomal biogenesis factor 2): Zellweger syndrome (ORPHA:912, frequent)
- PEX26 (peroxisomal biogenesis factor 26): Zellweger syndrome (ORPHA:912, frequent)
- PEX3 (peroxisomal biogenesis factor 3): Zellweger syndrome (ORPHA:912, frequent)
- PEX5 (peroxisomal biogenesis factor 5): Zellweger syndrome (ORPHA:912, frequent)
- PEX6 (peroxisomal biogenesis factor 6): Zellweger syndrome (ORPHA:912, frequent)
- PIEZO2 (piezo type mechanosensitive ion channel component 2): Marden-Walker syndrome (ORPHA:2461, occasional)
- PIGN (phosphatidylinositol glycan anchor biosynthesis class N): Fryns syndrome (ORPHA:2059, very frequent)
- RAD21 (RAD21 cohesin complex component): Cornelia de Lange syndrome (ORPHA:199, frequent)
- REL (REL proto-oncogene, NF-kB subunit): 2p15p16.1 microdeletion syndrome (ORPHA:261349, occasional)
- ROR2 (ROR family WNT receptor 2): Autosomal recessive Robinow syndrome (ORPHA:1507, occasional)
- RPGRIP1 (RPGR interacting protein 1): Meckel syndrome (ORPHA:564, very frequent)
- RPGRIP1L (RPGRIP1 like): Meckel syndrome (ORPHA:564, very frequent); Joubert syndrome with hepatic defect (ORPHA:1454, occasional)
- RSPO2 (R-spondin 2): Tetraamelia-multiple malformations syndrome (ORPHA:3301, frequent)
- SALL1 (spalt like transcription factor 1): Townes-Brocks syndrome 1 (OMIM:107480)
- SCAF4 (SR-related CTD associated factor 4): Fliedner-Zweier syndrome (OMIM:620511, 2/5)
- SF3B2 (splicing factor 3b subunit 2): craniofacial microsomia 1 (OMIM:164210)
- SH2B1 (SH2B adaptor protein 1): Proximal 16p11.2 microdeletion syndrome (ORPHA:261197, very rare)
- SIX1 (SIX homeobox 1): BOR syndrome (ORPHA:107, occasional)
- SIX5 (SIX homeobox 5): BOR syndrome (ORPHA:107, occasional)
- SMC1A (structural maintenance of chromosomes 1A): Cornelia de Lange syndrome (ORPHA:199, frequent)
- SMC3 (structural maintenance of chromosomes 3): Cornelia de Lange syndrome (ORPHA:199, frequent)
- SNRPB (small nuclear ribonucleoprotein polypeptides B and B1): Cerebrocostomandibular syndrome (ORPHA:1393, occasional)
- SPOP (speckle type BTB/POZ protein): Nabais Sa-de Vries Syndrome, Type 2 (OMIM:618829, 1/5)
- TBX4 (T-box transcription factor 4): Tetraamelia-multiple malformations syndrome (ORPHA:3301, frequent)
- TCTN1 (tectonic family member 1): Meckel syndrome (ORPHA:564, very frequent)
- TCTN2 (tectonic family member 2): Meckel syndrome (ORPHA:564, very frequent)
- TCTN3 (tectonic family member 3): Meckel syndrome (ORPHA:564, very frequent)
- TFAP2A (transcription factor AP-2 alpha): Branchio-oculo-facial syndrome (ORPHA:1297, occasional)
- TMEM107 (transmembrane protein 107): Meckel syndrome (ORPHA:564, very frequent)
- TMEM216 (transmembrane protein 216): Meckel syndrome (ORPHA:564, very frequent)
- TMEM231 (transmembrane protein 231): Meckel syndrome (ORPHA:564, very frequent)
- TMEM237 (transmembrane protein 237): Meckel syndrome (ORPHA:564, very frequent)
- TMEM67 (transmembrane protein 67): Meckel syndrome, type 3 (OMIM:607361, 12/12); Meckel syndrome (ORPHA:564, very frequent); Joubert syndrome with hepatic defect (ORPHA:1454, occasional); 1 more
- TRIP13 (thyroid hormone receptor interactor 13): Mosaic variegated aneuploidy syndrome (ORPHA:1052, occasional)
- TXNDC15 (thioredoxin domain containing 15): Meckel syndrome (ORPHA:564, very frequent)
- WNT3 (Wnt family member 3): Tetraamelia-multiple malformations syndrome (ORPHA:3301, frequent)
- XPO1 (exportin 1): 2p15p16.1 microdeletion syndrome (ORPHA:261349, occasional)
- ZEB2 (zinc finger E-box binding homeobox 2): Mowat-Wilson syndrome due to monosomy 2q22 (ORPHA:261537, occasional); Mowat-Wilson syndrome due to a ZEB2 point mutation (ORPHA:261552, occasional)
